Relations of Homo sapiens YARS1 in curated interaction databases, through Pathway Commons

YARS1 interacts with ABCG1 (BioGRID) [PMID 33961781]; ACE2 (BioGRID) [PMID 34709727]; ACTB (BioGRID) [PMID 26344197]; ACTG1 (BioGRID) [PMID 26344197]; AHNAK (BioGRID) [PMID 26344197]; AKAP1 (BioGRID) [PMID 34079125]; ANAPC2 (BioGRID) [PMID 34079125]; ANKRD23 (IntAct) [PMID 32814053]; ANPEP (BioGRID) [PMID 34709727]; ARF6 (IntAct/BioGRID) [PMID 17353931]; ARHGAP24 (BioGRID) [PMID 36168627]; ASB9 (IntAct) [PMID 32814053]; ATL1 (IntAct) [PMID 32814053]; BAP1 (BioGRID) [PMID 35446349]; BIRC3 (BioGRID) [PMID 30948266]; BRD4 (BioGRID) [PMID 32416067]; BSG (BioGRID) [PMID 34709727]; CBX2 (IntAct) [PMID 32814053]; CCDC158 (IntAct) [PMID 32814053]; CCNF (BioGRID) [PMID 33729478, 36114006]; CDC42 (BioGRID) [PMID 31478661, 31871319]; CDK2 (BioGRID) [PMID 21319273]; CEP70 (IntAct) [PMID 32814053]; CFTR (IntAct) [PMID 36012204]; CHMP4C (BioGRID) [PMID 31586073].
YARS1 interacts with CLEC4D (BioGRID) [PMID 34709727]; CLEC4E (BioGRID) [PMID 34709727]; CLPP (BioGRID) [PMID 32628020]; CLUH (BioGRID) [PMID 26344197]; COIL (BioGRID) [PMID 34079125]; COPS3 (IntAct) [PMID 32814053]; CPEB4 (BioGRID) [PMID 29395067]; CPOX (BioGRID) [PMID 26344197]; CTSB (BioGRID) [PMID 34709727]; CTSL (BioGRID) [PMID 34709727]; CTSS (BioGRID) [PMID 34709727]; DCP1A (BioGRID) [PMID 29395067]; DDB1 (BioGRID) [PMID 26344197]; DHFR2 (BioGRID) [PMID 34079125]; DLD (IntAct/BioGRID) [PMID 29128334]; DPP4 (BioGRID) [PMID 34709727]; DYNC1H1 (BioGRID) [PMID 22939629]; EEF1A1 (BioGRID) [PMID 26344197]; EFTUD2 (BioGRID) [PMID 28515276]; EGFR (BioGRID) [PMID 24797263]; EIF1B (IntAct/BioGRID) [PMID 17353931, 26344197]; EIF6 (IntAct/BioGRID) [PMID 17353931]; ELANE (HPRD) [PMID 10102815]; ENO1 (BioGRID) [PMID 22658674]; ESR1 (BioGRID) [PMID 20348541].
YARS1 interacts with FLYWCH2 (BioGRID) [PMID 35831314]; FN1 (BioGRID) [PMID 19738201]; FNDC3A (BioGRID) [PMID 32963011]; FOXB1 (IntAct/BioGRID) [PMID 25609649]; FOXH1 (IntAct/BioGRID) [PMID 25609649]; FOXI2 (IntAct/BioGRID) [PMID 25609649]; FOXL1 (IntAct/BioGRID) [PMID 25609649]; FOXL2 (IntAct/BioGRID) [PMID 25609649]; FOXQ1 (IntAct/BioGRID) [PMID 25609649]; FTSJ1 (IntAct) [PMID 17353931]; FURIN (BioGRID) [PMID 34709727]; G3BP1 (BioGRID) [PMID 26777405]; G3BP2 (BioGRID) [PMID 26344197]; GABARAPL2 (IntAct) [PMID 17353931]; GHITM (IntAct) [PMID 32814053]; GSK3B (BioGRID) [PMID 30711629]; GTF2E2 (IntAct/BioGRID) [PMID 28514442, 33961781]; H4C1 (BioGRID) [PMID 27248496]; H4C11 (BioGRID) [PMID 27248496]; H4C12 (BioGRID) [PMID 27248496]; H4C13 (BioGRID) [PMID 27248496]; H4C14 (BioGRID) [PMID 27248496]; H4C15 (BioGRID) [PMID 27248496]; H4C16 (BioGRID) [PMID 27248496]; H4C2 (BioGRID) [PMID 27248496].
YARS1 interacts with H4C3 (BioGRID) [PMID 27248496]; H4C4 (BioGRID) [PMID 27248496]; H4C5 (BioGRID) [PMID 27248496]; H4C6 (BioGRID) [PMID 27248496]; H4C8 (BioGRID) [PMID 27248496]; H4C9 (BioGRID) [PMID 27248496]; HAPSTR1 (BioGRID) [PMID 33660365, 35776542]; HNRNPH2 (BioGRID) [PMID 26344197]; HPCAL1 (IntAct) [PMID 32814053]; HSPA8 (BioGRID) [PMID 22863883]; IFITM1 (BioGRID) [PMID 34709727]; IFITM3 (BioGRID) [PMID 34709727]; IKBKE (IntAct) [PMID 17353931]; ITGA4 (BioGRID) [PMID 22623428]; JUN (IntAct) [PMID 25609649]; KIF14 (BioGRID) [PMID 31586073]; KIF20A (BioGRID) [PMID 31586073]; LCK (BioGRID) [PMID 34079125]; LONP1 (BioGRID) [PMID 32877691]; LRRK2 (IntAct) [PMID 31046837]; LTK (IntAct/BioGRID) [PMID 35384245]; MAGEC2 (IntAct) [PMID 32814053]; MAPT (IntAct) [PMID 35063084]; MCM2 (BioGRID) [PMID 25963833]; METTL14 (BioGRID) [PMID 36597993].
YARS1 interacts with METTL16 (BioGRID) [PMID 22939629]; MOV10 (BioGRID) [PMID 22658674]; NAA10 (BioGRID) [PMID 26344197]; NAA15 (BioGRID) [PMID 26344197]; NDN (IntAct/BioGRID) [PMID 32529326]; NR2C2 (BioGRID) [PMID 30463901]; NRDC (BioGRID) [PMID 22863883]; NRP1 (BioGRID) [PMID 34709727]; NTRK1 (BioGRID) [PMID 25921289]; NXF1 (BioGRID) [PMID 22658674]; OGT (BioGRID) [PMID 32994395]; OPTN (BioGRID) [PMID 33545068]; PACRGL (IntAct) [PMID 32814053]; PAK4 (IntAct) [PMID 29100370]; PARP1 (IntAct/DIP) [PMID 25533949]; PIAS1 (IntAct) [PMID 32814053]; PLEKHA4 (BioGRID) [PMID 31091453]; PLPBP (BioGRID) [PMID 26344197]; PMAIP1 (BioGRID) [PMID 32913203]; POLR2C (BioGRID) [PMID 34079125]; PPP2R2A (IntAct/BioGRID) [PMID 26496610]; PRKN (BioGRID) [PMID 35256949, 35509820]; PRMT1 (BioGRID) [PMID 34728620]; PRNP (BioGRID) [PMID 36543142]; PTPN11 (IntAct) [PMID 35384245].
YARS1 interacts with RAC1 (BioGRID) [PMID 31871319]; RBM39 (BioGRID) [PMID 28302793]; REL (BioGRID) [PMID 26871637]; RHOA (BioGRID) [PMID 31871319]; RHOF (BioGRID) [PMID 31871319]; RHOH (BioGRID) [PMID 31871319]; RHOJ (BioGRID) [PMID 31871319]; RND2 (BioGRID) [PMID 31871319]; RTF2 (BioGRID) [PMID 35831314]; SAP18 (IntAct/BioGRID) [PMID 17353931]; SARNP (BioGRID) [PMID 22863883]; SHMT2 (BioGRID) [PMID 22658674]; SLC27A4 (IntAct) [PMID 32814053]; SLFN12 (IntAct) [PMID 32814053]; SNAI1 (BioGRID) [PMID 29331416]; SNRPA (BioGRID) [PMID 26344197]; SORT1 (IntAct/BioGRID) [PMID 26496610]; SPAG8 (IntAct) [PMID 32814053]; TAGLN (IntAct) [PMID 32774160]; TATDN1 (BioGRID) [PMID 26344197]; TCEAL8 (IntAct) [PMID 32814053]; TENT5C (BioGRID) [PMID 32963011]; TIPARP (BioGRID) [PMID 35439318]; TMEM192 (BioGRID) [PMID 33961781]; TMPRSS11B (BioGRID) [PMID 34709727].
YARS1 interacts with TMPRSS2 (BioGRID) [PMID 34709727]; TMPRSS4 (BioGRID) [PMID 34709727]; TNIP1 (BioGRID) [PMID 36898370]; TOP3B (BioGRID) [PMID 34709727]; TRAF6 (IntAct) [PMID 17353931]; TRIM5 (IntAct/BioGRID) [PMID 28514442, 33961781]; TRIM67 (BioGRID) [PMID 36215168]; USP25 (IntAct) [PMID 35914814]; VCAM1 (IntAct/BioGRID) [PMID 19738201, 22623428]; VCP (BioGRID) [PMID 35562734]; WDR48 (BioGRID) [PMID 26344197]; WDR5 (IntAct/BioGRID) [PMID 26496610, 33022573]; WDR76 (BioGRID) [PMID 27248496]; XRCC5 (BioGRID) [PMID 22939629]; YARS2 (BioGRID) [PMID 26344197]; ZNF20 (IntAct) [PMID 32814053]; ZRANB1 (BioGRID) [PMID 35944360].